# phospholipid-hydroperoxide glutathione peroxidase activity

Organism: Drosophila melanogaster
Source: Gene Ontology annotations
Aspect: molecular function
Evidence codes: ISS sequence or structural similarity

Catalysis of the reaction: a hydroperoxy polyunsaturated fatty acid + 2 glutathione = a hydroxy polyunsaturated fatty acid + glutathione disulfide + H2O.

Genes annotated directly (2):
- Gpxl (Glutathione peroxidase-like): enables, ISS
- Gtpx (Glutathione peroxidase homolog with thioredoxin peroxidase activity): enables, ISS

Identifier: GO:0047066
Parent terms: is a peroxidase activity
